Organism: Mus musculus
Source: Gene Ontology annotations
Aspect: biological process
Evidence codes: ISO sequence orthology

Genes annotated directly (2):
- Cd55 (CD55 molecule, decay accelerating factor for complement): involved in, ISO
- Cd55b (CD55 molecule, decay accelerating factor for complement B): involved in, ISO

Further genes annotated to more specific terms (42):
Gimap5, Il2rg, Ccr2, Tnfsf4, Ripk2, Il18, Tgfbr2, Irf1, Irgm1, Il23a, Shb, Socs1, Opa1, Cd83, Klhl25, Il6, Gpr65, Cd81, Foxp3, Ep300, Brd2, Nlrp3, Sash3, Gimap3, Zbtb7b,
Hlx, Ap3b1, Il4ra, Ccl19, Rara, Nfkbiz, Prkcz, Nckap1l, Malt1, Xcl1, Brd4, Nfkbid, Ccr7, Anxa1, Socs5, Prkcq, Mir326

GO term: positive regulation of CD4-positive, alpha-beta T cell activation
Any process that activates or increases the frequency, rate or extent of CD4-positive, alpha-beta T cell activation.
Identifier: GO:2000516
Parent terms: is a positive regulation of alpha-beta T cell activation; is a regulation of CD4-positive, alpha-beta T cell activation
Regulates: positively regulates CD4-positive, alpha-beta T cell activation
Child terms with annotated genes: CD4-positive, alpha-beta T cell costimulation (2); positive regulation of CD4-positive, alpha-beta T cell differentiation (37); positive regulation of CD4-positive, alpha-beta T cell costimulation (1); positive regulation of CD4-positive, alpha-beta T cell proliferation (6); positive regulation of T-helper 2 cell activation (2)
